Compound: PD181082
Species: Homo sapiens
Database: Probes & Drugs

Targets (5):
- F12 (coagulation factor XII): biochemical pActivity 6.06
- BCHE (butyrylcholinesterase): biochemical pActivity 5.5
- ACHE (acetylcholinesterase (Yt blood group)): biochemical pActivity 5.78
- CES2 (carboxylesterase 2): biochemical pActivity 6.06
- NSD2 (nuclear receptor binding SET domain protein 2): biochemical pActivity 4.95
